chr9 94175957 94178920
Homo sapiens, miEAA, miRBase Cluster precursor

microRNAs (3):
- hsa-let-7f-1
- hsa-let-7a-1
- hsa-let-7d
